MP_ABNORMAL_PODOCYTE_FOOT_PROCESS_MORPHOLOGY
Mus musculus, MSigDB 2026.2.Mm, Mammalian Phenotype Ontology

any structural anomaly of the footlike extension of podocytes that interdigitate with one another to form the walls of the glomerular capillaries

Exact source: MP:0008059

Members (58):
- Actn4 (actinin alpha 4)
- Adipoq (adiponectin, C1Q and collagen domain containing)
- Ampd2 (adenosine monophosphate deaminase 2)
- Arfip2 (ARF interacting protein 2)
- Bbs10 (Bardet-Biedl syndrome 10)
- Bcl2 (B cell leukemia/lymphoma 2)
- C3 (complement component 3)
- Cd151 (CD151 antigen)
- Clec2h (C-type lectin domain family 2, member h)
- Clic5 (chloride intracellular channel 5)
- Col17a1 (collagen, type XVII, alpha 1)
- Col18a1 (collagen, type XVIII, alpha 1)
- Col4a1 (collagen, type IV, alpha 1)
- Col4a3 (collagen, type IV, alpha 3)
- Col4a4 (collagen, type IV, alpha 4)
- Col4a5 (collagen, type IV, alpha 5)
- Crim1 (cysteine rich transmembrane BMP regulator 1)
- Emcn (endomucin)
- Fas (Fas cell surface death receptor)
- Fat1 (FAT atypical cadherin 1)
- Fbln1 (fibulin 1)
- Foxc2 (forkhead box C2)
- Gdnf (glial cell line derived neurotrophic factor)
- Gne (glucosamine (UDP-N-acetyl)-2-epimerase/N-acetylmannosamine kinase)
- Gprc5a (G protein-coupled receptor, family C, group 5, member A)
- Grm1 (glutamate receptor, metabotropic 1)
- Gstk1 (glutathione S-transferase kappa 1)
- Gt(ROSA)26Sor (gene trap ROSA 26, Philippe Soriano)
- Hprt1 (hypoxanthine phosphoribosyltransferase 1)
- Itga1 (integrin alpha 1)
- Itga3 (integrin alpha 3)
- Itsn2 (intersectin 2)
- Kirrel1 (kirre like nephrin family adhesion molecule 1)
- Lama5 (laminin, alpha 5)
- Lamb2 (laminin, beta 2)
- Lmx1b (LIM homeobox transcription factor 1 beta)
- Mafb (MAF bZIP transcription factor B)
- Magi2 (membrane associated guanylate kinase, WW and PDZ domain containing 2)
- Mpv17 (MpV17 mitochondrial inner membrane protein)
- Myh9 (myosin, heavy polypeptide 9, non-muscle)
- Myo1e (myosin IE)
- Myo9a (myosin IXa)
- Nphs1 (nephrosis 1, nephrin)
- Nphs2 (nephrosis 2, podocin)
- Pdss2 (prenyl (solanesyl) diphosphate synthase, subunit 2)
- Pex13 (peroxisomal biogenesis factor 13)
- Pik3c2a (phosphatidylinositol-4-phosphate 3-kinase catalytic subunit type 2 alpha)
- Podxl (podocalyxin-like)
- Ptpro (protein tyrosine phosphatase receptor type O)
- Rhpn1 (rhophilin, Rho GTPase binding protein 1)
- Rrm2b (ribonucleotide reductase M2 B (TP53 inducible))
- Sgpl1 (sphingosine phosphate lyase 1)
- Stox1 (storkhead box 1)
- Tal1 (T cell acute lymphocytic leukemia 1)
- Tcf21 (transcription factor 21)
- Tnfaip2 (tumor necrosis factor, alpha-induced protein 2)
- Wt1 (WT1 transcription factor)
- Wtip (WT1 interacting protein)
